Organism: Homo sapiens
Source: Harmonizome dataset HMDB Metabolites of Enzymes
Set type: metabolite
Association: protein-metabolite associations by manual literature curation
Measurement: association by literature curation

Genes (34):
CEL, LIPG, LIPA, PNPLA3, LIPC, P4HB, APOA5, PNLIP, PNLIPRP2, MOGAT2, LIPF, APOB, CPT1B, CD36, CES1, APOA4, CPT2, APOA1, SLC27A1, LPL, APOC3, DGAT1, MOGAT3, PLB1, MTTP,
CPT1A, PNPLA4, PNLIPRP1, MOGAT1, CETP, APOE, DGAT2, MGLL, LIPE

Gene set: TG(20:4(5Z,8Z,11Z,14Z)/18:4(6Z,9Z,12Z,15Z)/18:4(6Z,9Z,12Z,15Z))
Link: http://www.hmdb.ca/metabolites/HMDB54281
